GO term: positive regulation of vulval development
Species: Caenorhabditis elegans
Database: Gene Ontology annotations
Description: Any process that activates or increases the frequency, rate or extent of development of the vulva. Vulval development is the process whose specific outcome is the progression of the egg-laying organ of female and hermaphrodite nematodes over time, from its formation to the mature structure. In nematodes, the vulva is formed from ventral epidermal cells during larval stages to give rise to a fully formed vulva in the adult.
Identifier: GO:0040026
Parent terms: is a regulation of vulval development; is a positive regulation of developmental process
Regulates: positively regulates vulval development
Aspect: biological process
Evidence codes: IEA electronic annotation; IGI genetic interaction; IMP mutant phenotype

Genes annotated directly (39):
- cnnm-3 (Metal transporter cnnm-3): involved in, IGI with cnnm-1 PMID:27564576; IEA
- riok-1 (Serine/threonine-protein kinase RIO1): involved in, IGI with let-60 PMID:24929033
- let-23 (Receptor tyrosine-protein kinase let-23;receptor protein-tyrosine kinase): involved in, IMP PMID:3996896
- lin-3 (EGF-like domain-containing protein;Protein lin-3): involved in, IMP PMID:1641037; IMP PMID:3996896; IMP PMID:7262539
- rgl-1 (Ral guanine nucleotide dissociation stimulator-like 1): involved in, IGI with let-23 PMID:21238927; IGI with let-60 PMID:21238927; IGI with lin-3 PMID:21238927; IGI with lin-45 PMID:21238927
- lip-1 (Dual specificity protein phosphatase lip-1): involved in, IGI with dep-1 PMID:28135265
- lin-39 (Homeobox protein lin-39): involved in, IGI with bar-1 PMID:12023306; IGI with let-60 PMID:12023306; IGI with pry-1 PMID:12023306; IMP PMID:12023306; 2 more
- bar-1 (Beta-catenin/armadillo-related protein 1): involved in, IMP PMID:12023306
- lag-1 (Suppressor of hairless protein homolog): involved in, IMP PMID:12074555
- sem-2 (Transcription factor sem-2): involved in, IMP PMID:21307099
- let-60 (Ras protein let-60): involved in, IGI with ksr-1 PMID:10409742; IGI with lin-45 PMID:11861555; IGI with mek-2 PMID:11861555; IGI with mpk-1 PMID:11861555; 2 more
- isw-1 (Chromatin-remodeling complex ATPase chain isw-1): involved in, IGI with lin-53, lin-15A PMID:16774993
- sur-6 (Serine/threonine-protein phosphatase 2A regulatory subunit sur-6): involved in, IGI with let-60 PMID:10521400; IGI with lin-45 PMID:10521400; IGI with soc-2 PMID:10521400; IMP PMID:10521400
- cnnm-1 (Metal transporter cnnm-1): involved in, IGI with cnnm-3 PMID:27564576; IEA
- rom-1 (Rhomboid-related protein 1): involved in, IGI with let-60, lin-3 PMID:15455032
- cdf-1 (Cation diffusion facilitator family protein 1;Zinc transporter 1): involved in, IGI with let-60 PMID:12015965
- elac-2 (Zinc phosphodiesterase ELAC protein 2 homolog;ribonuclease Z): involved in, IGI with let-60 PMID:14729485
- tsp-14 (Tetraspanin-14): involved in, IGI with tsp-12 PMID:28068334
- lin-11 (Protein lin-11): involved in, IMP PMID:12074555; IMP PMID:12736204; IMP PMID:3996896
- cye-1 (G1/S-specific cyclin-E): involved in, IMP PMID:10952902
- lin-10 (Protein lin-10): involved in, IMP PMID:3996896
- ldb-1 (LIM domain-binding protein 1;LIM interaction domain-containing protein): involved in, IMP PMID:12736204
- pab-1 (Polyadenylate-binding protein): involved in, IMP PMID:15342467
- ksr-1 (Kinase suppressor of Ras A): involved in, IGI with let-60 PMID:10409742; IEA
- sos-1 (Son of sevenless homolog): involved in, IGI with let-60 PMID:10880441
- let-653 (Protein let-653): involved in, IMP PMID:27482894
- gale-1 (UDP-glucose 4-epimerase): involved in, IMP PMID:25298520
- ksr-2 (Kinase suppressor of Ras B): involved in, IMP PMID:23900546; IEA
- lin-2 (Protein lin-2): involved in, IMP PMID:7262539
- ptp-2 (Tyrosine-protein phosphatase non-receptor type ptp-2): involved in, IGI with let-23 PMID:9472025; IGI with let-60 PMID:9472025; IGI with WB:WBGene00003004 PMID:9472025; IGI with sem-5 PMID:9472025
- tsp-12 (Tetraspanin-12): involved in, IGI with tsp-14 PMID:28068334
- ndk-1 (Nucleoside diphosphate kinase): involved in, IMP PMID:23900546
- dep-1 (Receptor-type tyrosine-protein phosphatase dep-1): involved in, IGI with lip-1 PMID:28135265
- sqv-5 (Chondroitin sulfate synthase sqv-5;Hexosyltransferase): involved in, IMP PMID:27482894
- sig-7 (Peptidyl-prolyl cis-trans isomerase sig-7): involved in, IMP PMID:27541139
- pop-1 (Protein pop-1): involved in, IMP PMID:12023306
- ral-1 (small monomeric GTPase): involved in, IGI with let-23 PMID:21238927; IGI with let-60 PMID:21238927; IGI with lin-3 PMID:21238927; IGI with lin-45 PMID:21238927
- egl-26 (Egg-laying defective protein 26): involved in, IMP PMID:11784109
- lin-7 (Protein lin-7 homolog): involved in, IMP PMID:7262539; IMP PMID:8612272
